Disease: Angelman syndrome
Species: Xenopus tropicalis
Database: Alliance of Genome Resources disease annotations
Description: A syndrome that is characterized by delayed development, intellectual disability, severe speech impairment, and problems with movement and balance.
Identifier: DOID:1932
Synonyms: AS; happy puppet syndrome; puppet children; puppetlike syndrome; UBE3A-RELATED CONDITION
Parent terms: is a chromosomal disease; is a syndrome; is a movement disease; is a Multiple Abnormalities
Evidence codes: IEA electronic annotation

Associated genes (3):
- rnf4 (ring finger protein 4): marker via orthology, IEA based on RNF4 (Hsa)
- snrpb (small nuclear ribonucleoprotein polypeptides B and B1): implicated via orthology, IEA based on Snrpn (Mmu)
- ube3a (ubiquitin protein ligase E3A (human papilloma virus E6-associated protein, Angelman syndrome)): implicated via orthology, IEA based on UBE3A (Hsa), Ube3a (Dme), Ube3a (Mmu), Ube3a (Rno), ube3a (D
